Organism: Mus musculus
Source: miEAA, miRTarBase mature

microRNAs (1):
mmu-miR-34a-5p

microRNA set: Trem2
